Atrial septal defect, sinus venosus type ORPHA:99105
Homo sapiens, Enrichr library Orphanet Augmented 2021

Set type: genes associated with a disease
Resource: http://www.orphadata.org/

Genes (101):
- TAGLN (transgelin)
- ZNF784 (zinc finger protein 784)
- BAG3 (BAG cochaperone 3)
- ITPRIP (inositol 1,4,5-trisphosphate receptor interacting protein)
- CALR (calreticulin)
- KCTD11 (potassium channel tetramerization domain containing 11)
- ZNF628 (zinc finger protein 628)
- ZSWIM4 (zinc finger SWIM-type containing 4)
- FAM43A (family with sequence similarity 43 member A)
- LAMP1 (lysosome associated membrane protein 1)
- KLF4 (KLF transcription factor 4)
- P4HB (prolyl 4-hydroxylase subunit beta)
- RCN3 (reticulocalbin 3)
- ADAMTSL4 (ADAMTS like 4)
- MAPKAPK2 (MAPK activated protein kinase 2)
- POFUT2 (protein O-fucosyltransferase 2)
- TNFRSF1A (TNF receptor superfamily member 1A)
- CEBPD (CCAAT enhancer binding protein delta)
- SKI (SKI proto-oncogene)
- IER5L (immediate early response 5 like)
- FZD1 (frizzled class receptor 1)
- MGAT2 (alpha-1,6-mannosyl-glycoprotein 2-beta-N-acetylglucosaminyltransferase)
- TMEM150A (transmembrane protein 150A)
- LOXL1 (lysyl oxidase like 1)
- JUND (JunD proto-oncogene, AP-1 transcription factor subunit)
- TMEM185B (transmembrane protein 185B)
- CLCF1 (cardiotrophin like cytokine factor 1)
- GRINA (glutamate ionotropic receptor NMDA type subunit associated protein 1)
- CITED2 (Cbp/p300 interacting transactivator with ED-rich tail 2)
- MMP14 (matrix metallopeptidase 14)
- STX5 (syntaxin 5)
- RARA (retinoic acid receptor alpha)
- LATS2 (large tumor suppressor kinase 2)
- TRAM2 (translocation associated membrane protein 2)
- ZBTB22 (zinc finger and BTB domain containing 22)
- CCDC71 (coiled-coil domain containing 71)
- NIBAN2 (niban apoptosis regulator 2)
- SBNO2 (strawberry notch homolog 2)
- MARVELD1 (MARVEL domain containing 1)
- ITGA5 (integrin subunit alpha 5)
- MYADM (myeloid associated differentiation marker)
- BAG6 (BAG cochaperone 6)
- RAB35 (RAB35, member RAS oncogene family)
- GNS (glucosamine (N-acetyl)-6-sulfatase)
- LAPTM4A (lysosomal protein transmembrane 4 alpha)
- NAB2 (NGFI-A binding protein 2)
- HPS6 (HPS6 biogenesis of lysosomal organelles complex 2 subunit 3)
- TSPAN4 (tetraspanin 4)
- SLC39A7 (solute carrier family 39 member 7)
- SCARF2 (scavenger receptor class F member 2)
- ZYX (zyxin)
- FZD2 (frizzled class receptor 2)
- MGAT1 (alpha-1,3-mannosyl-glycoprotein 2-beta-N-acetylglucosaminyltransferase)
- MMP19 (matrix metallopeptidase 19)
- HEXB (hexosaminidase subunit beta)
- SDF4 (stromal cell derived factor 4)
- CEBPB (CCAAT enhancer binding protein beta)
- PNPLA2 (patatin like domain 2, triacylglycerol lipase)
- SLC2A4RG (SLC2A4 regulator)
- GAS6 (growth arrest specific 6)
- SRF (serum response factor)
- QSOX1 (quiescin sulfhydryl oxidase 1)
- ERF (ETS2 repressor factor)
- PLXND1 (plexin D1)
- LMF2 (lipase maturation factor 2)
- MAPK7 (mitogen-activated protein kinase 7)
- NFIL3 (nuclear factor, interleukin 3 regulated)
- NAGLU (N-acetyl-alpha-glucosaminidase)
- BCL9L (BCL9 like)
- ZNF865 (zinc finger protein 865)
- JUN (Jun proto-oncogene, AP-1 transcription factor subunit)
- MIDN (midnolin)
- ZNF319 (zinc finger protein 319)
- CHPF2 (chondroitin polymerizing factor 2)
- VASN (vasorin)
- TENT5A (terminal nucleotidyltransferase 5A)
- FOSL2 (FOS like 2, AP-1 transcription factor subunit)
- PTX3 (pentraxin 3)
- C6orf120 (chromosome 6 open reading frame 120)
- METRNL (meteorin like, glial cell differentiation regulator)
- TMEM43 (transmembrane protein 43)
- AKT1S1 (AKT1 substrate 1)
- MXRA8 (matrix remodeling associated 8)
- C8orf58 (chromosome 8 open reading frame 58)
- MYDGF (myeloid derived growth factor)
- ZFAND3 (zinc finger AN1-type containing 3)
- PGRMC2 (progesterone receptor membrane component 2)
- GADD45B (growth arrest and DNA damage inducible beta)
- STBD1 (starch binding domain 1)
- CHST14 (carbohydrate sulfotransferase 14)
- SLC39A13 (solute carrier family 39 member 13)
- MOGS (mannosyl-oligosaccharide glucosidase)
- SMPD1 (sphingomyelin phosphodiesterase 1)
- MEGF6 (multiple EGF like domains 6)
- CHMP4B (charged multivesicular body protein 4B)
- RING1 (ring finger protein 1)
- CAPNS1 (calpain small subunit 1)
- UBTD1 (ubiquitin domain containing 1)
- NCSTN (nicastrin)
- SMAD7 (SMAD family member 7)
- SERTAD3 (SERTA domain containing 3)
